TIMM10B (Homo sapiens): relations recorded in MSigDB transcription factor motif sets

TIMM10B has its expression controlled by ELK1; ETV7; GABPA; GABPB2; HNF4A; LEF1; MAZ; NHLH1; PAX4; PAX5; PBX1; SP1; SREBF1; TCF3; TFAP4; ZEB1.